exaggerated asynchrony early emb WBPhenotype:0001121
Caenorhabditis elegans, WormEnrichr library RNAi Phenotypes WormBase 2018

Set type: genes associated with a phenotype

Genes (32):
pold-1 rfc-4 cin-4 npl-4.2 pri-1 rpb-11 dut-1 dli-1 ima-2 rpa-1 mcm-3 sld-2 rfc-3 mcm-6 mcm-7 lrr-1 npp-1 T24C4.5 sds-22 rnr-2 pri-2 mesp-1 rfc-1 K08E5.1 cdc-5L
top-2 npl-4.1 lig-1 mcm-5 ran-3 mel-28 rnr-1
